microRNA set: NONMMUG012038
Species: Mus musculus
Database: miEAA, NPInter precursor

microRNAs (2):
- mmu-mir-21a
- mmu-mir-222
